Organism: Gallus gallus
Source: miRDB v6.0
Method: targets predicted by MirTarget, scored from 50 to 100; a score above 80 is most likely real

Predicted targets, score 80 to 90 (22):
ANKRD33B BET1L BNIP3L CACNA1D COPB1 DERL1 DNAAF10 FAF1 GTF3C5 KCNJ8 LRRC1 MAML2 NF1 P2RX4 PAPOLB PCNX4 RHOBTB3 SLC37A3 SLC6A6 STRA8 THAP11 VCF1

Predicted targets, score 90 to 100 (10):
- PAX5 (paired box 5)
- ABCC4 (ATP binding cassette subfamily C member 4)
- SMAP1 (small ArfGAP 1)
- LGALS8 (galectin 8)
- ARHGAP33 (Rho GTPase activating protein 33)
- PRICKLE1 (prickle planar cell polarity protein 1)
- WWC2 (WW and C2 domain containing 2)
- MBLAC2 (metallo-beta-lactamase domain containing 2)
- MXRA7 (matrix remodeling associated 7)
- MAP7 (microtubule associated protein 7)

Transcript models since retired from RefSeq, score 80 or more (13):
XM_015284690, XM_015293090, XM_015274672, XM_015299376, XM_015278664, XM_015284905, XM_015284118, XM_015293210, XM_015278087, XM_015287913, XM_015285532, XM_015284104, XM_015284906

microRNA: gga-miR-490-3p
